Drug targets in DrugBank (Homo sapiens), target genes, then the drug

PKIA, PRKACA: 3-PYRIDIN-4-YL-2,4-DIHYDRO-INDENO[1,2-.C.] PYRAZOLE
PKIA, PRKACA: 3-pyridin-4-yl-1H-indazole
PKIA, PRKACA: 4-(4-chlorobenzyl)-1-(7H-pyrrolo[2,3-d]pyrimidin-4-yl)piperidin-4-aminium
PKIA, PRKACA: 5-(2-methylpiperazine-1-sulfonyl)isoquinoline
PKIA, PRKACA: 5-benzyl-1,3-thiazol-2-amine
PKIA, PRKACA: 6-{4-[4-(4-CHLOROPHENYL)PIPERIDIN-4-YL]PHENYL}-9H-PURINE
PKIA, PRKACA: N-METHYL-1-[4-(9H-PURIN-6-YL)PHENYL]METHANAMINE
PKIA, CNGA1, PRKACA: N-[2-(METHYLAMINO)ETHYL]-5-ISOQUINOLINESULFONAMIDE
PKLR: beta-D-fructofuranose 1,6-bisphosphate
PKM: 1-(2,3-dihydro-1,4-benzodioxin-6-ylsulfonyl)-4-[(4-methoxyphenyl)sulfonyl]piperazine
PKM: 1-[(2,6-difluorophenyl)sulfonyl]-4-(2,3-dihydro-1,4-benzodioxin-6-ylsulfonyl)piperazine
PKM, ENO2, ENO3, TPI1, PKLR: 2-Phosphoglycolic Acid
PKM: 6-(2-fluorobenzyl)-2,4-dimethyl-4,6-dihydro-5H-thieno[2',3':4,5]pyrrolo[2,3-d]pyridazin-5-one
PKM, PTGS2, CXCR2, PTGS1, FABP1, CXCR1: Indoprofen
PKM: L-Phospholactate
PKM: Polydatin
PKM: TT-232
PLA2G10: Agkistrodon piscivorus antivenin
PLA2G10: Crotalus adamanteus antivenin
PLA2G10, PLA2G2A: Varespladib methyl
PLA2G1B: 1-DECYL-3-TRIFLUORO ETHYL-SN-GLYCERO-2-PHOSPHOMETHANOL
PLA2G1B: 1-O-Octyl-2-Heptylphosphonyl-Sn-Glycero-3-Phosphoethanolamine
PLA2G1B: Clobetasol
PLA2G1B: Heptanoic acid
PLA2G1B, GM2A: Lpc-Ether
PLA2G1B: PHOSPHONIC ACID 2-DODECANOYLAMINO-HEXYL ESTER PROPYL ESTER
PLA2G1B: Varespladib
PLA2G2A: (1-Benzyl-5-methoxy-2-methyl-1H-indol-3-yl)acetic acid
PLA2G2A: (2R)-2-Acetamido-3-(octadecyloxy)propyl 2-(methylsulfanyl)ethyl hydrogen phosphate
PLA2G2A: 1-{2-[2-(2-Methoxyethoxy)Ethoxy]Ethoxy}-4-(1,1,3,3-Tetramethylbutyl)Benzene
PLA2G2A: 4-(1-Benzyl-3-Carbamoylmethyl-2-Methyl-1h-Indol-5-Yloxy)-Butyric Acid
PLA2G2A: 6-phenyl-4(R)-(7-phenyl-heptanoylamino)-hexanoic acid
PLA2G2A: Elaidamide
PLA2G2A: KH064
PLA2G2A: [3-(1-Benzyl-3-Carbamoylmethyl-2-Methyl-1h-Indol-5-Yloxy)-Propyl-]-Phosphonic Acid
PLA2G2E: (2-CARBAMOYLMETHYL-5-PROPYL-OCTAHYDRO-INDOL-7-YL)ACETIC ACID
PLA2G2E: (2E)-1-[2-hydroxy-4-methoxy-5-(3-methylbut-2-en-1-yl)phenyl]-3-(4-hydroxyphenyl)prop-2-en-1-one
PLA2G2E, MAN1B1, PLA2G2A: 1,4-Butanediol
PLA2G2E: 3-{3-[(DIMETHYLAMINO)METHYL]-1H-INDOL-7-YL}PROPAN-1-OL
PLA2G2E: 9-Hydroxy-8-Methoxy-6-Nitro-Phenanthrol[3,4-D][1,3]Dioxole-5-Carboxylic Acid
